lateral parabrachial nucleus, left
Homo sapiens, Harmonizome dataset Allen Brain Atlas Adult Human Brain Tissue Gene Expression Profiles

Set type: tissue
Association: gene-tissue associations by differential expression of gene across tissues
Measurement: gene expression by microarray

High expression (525):
C19orf38, PBX3, GALR1, IRX4, PRKACG, LOC441528, CT45A6, IQCF2, PATE3, RAB3B, KRTAP4-12, LOC439951, LOC644762, PIK3R6, OR2T33, OR5V1, CYP3A4, CD6, STYXL2, ADCYAP1, LOC440173, CT45A1, LRG1, TGM7, GABARAP,
PIGK, CBLC, LINC00602, ADAMTSL4, TMBIM4, CCDC178, TXLNGY, CAPN12, CILP, ADAMTS1, RNF139, LINC02249, PRSS58, TREX1, SPRR2C, DEFB123, AQP8, COL11A1, LHX9, PCDHA13, GYPC, SIGLEC8, RCAN1, TRHR, VN1R2,
TCL6, CRACR2B, H3C2, ACTA1, ENHO, MYADM, LCE1C, GABRP, DRD4, CRYGD, RIPPLY1, SEMA5A, LILRA1, C17orf107, CEACAM21, TTC4, SMCR5, C5AR1, LINC01144, LMOD1, B3GNT6, TSPAN8, FGL1, FOXP2, PPID,
IYD, SSBP2, PFDN5, AOC1, SPRR2G, MCHR2-AS1, APCS, SMR3A, KRTAP12-1, EIF1AY, SSTR3, CLEC2D, PPP1R3C, RD3, NYX, CCDC177, ADAM6, RHNO1, SCGB1C1, EEF1A1P12, DUOXA1, PTH2, LDHAL6A, RND2, COX16,
ACTC1, CRABP1, DNAJB7, CALB2, TM6SF2, RPL37, SIK1, MBP, TBX5, RAPSN, TRIM64EP, MYH11, CD83, PDGFRA, ZFP41, DCST2, OR51S1, TH, EOLA1-DT, MIR646HG, RPS14, CH25H, SCG2, HMGB4, ACSM2B,
KIF20A, CALCB, CD300C, MATN1, TPTEP1, CYP4B1, GALR2, TGIF2LY, SCARA3, NAGS, CXCR3, HTR2C, OR8H2, LCE3A, GAB4, ASB4, NPHS2, GABRQ, SCCPDH, ESD, BMP2, H3C4, LPIN3, FAM225A, SOS2,
FPR1, MGAT4C, CIMAP1D, KLRC4, PRDX6, BTBD18, JAK3, HBE1, LINC02913, CD3D, IL27, MUC6, RUNX1, OR5AP2, LCE1A, LOC646050, EIF5AL1, AIRE, ZNF285, H4C9, PRSS47P, OR2B11, RPL35, CLEC12A, ADAM33,
DUSP8P1, CSH1, FOXC2, GALP, RANBP17, ASB18, TMA7, PCDHB1, ADAMTSL5, WFDC10B, S1PR2, ATE1, ALOX15B, MEIS2, LCE6A, RASL12, UBE2Q2P1, ASIP, TMEM82, OR2M7, EXOC3L2, OSM, CSAG1, DMWD, MS4A7,
SDC2, P2RY8, FRMPD1, CALCR, H2BC3, ARHGAP30, CPA3, PTGER2, SCGB2A2, BEST4, LOC390760, LTA, DIRAS3, MAPT-AS1, FIRRE, CYB561A3, AIG1, UPK2, TCF15, FCMR, SFMBT2, CEBPE, CPS1, RNASE13, OR2AG2,
CACNA2D1, ABHD5, RNF207, LGALS7, CASP8, SMARCA2, CCDC90B, OTUD6B, LBX2, SDCBP2, SP100, SLC71A1, SPI1, CDKN1A, LINC00608, LINC01233, ZNF483, PLA2G4F, OLR1, COL6A3, LOC390705, CD300A, C16orf78, DPT, MOS,
ALOXE3, CEACAM4, RTBDN, H3C7, LOC284912, GPR132, CYP17A1, SMARCA5, TBC1D27P, KRTAP23-1, ZNF341, TAAR8, ALB, NOS1, ACP3, SPATA31J1, LMAN1L, LOC400590, ZNF624, KRTAP1-3, GPR17, JUNB, PPBP, UMOD, TRIM29,
SEMG2, CLRN2, FOS, HOXD11, DIRC1, LILRB1, ALPG, PDGFA, PEG3, OR52R1, NSL1, SPATA18, CASZ1, LINC01278, LINC00626, RNF222, TMPRSS2, KRTAP10-9, ATP8B3, OR3A1, GABRG2, PPY2P, GPX5, SNHG5, INHBC,
MUC12, RPL23AP53, CCL17, SLC17A8, CRIPT, FOLR2, SVIP, ZNF85, LENEP, RGS1, ENTPD1, SERINC4, HSPA6, OR4D2, TMEM220, ZNF688, MON1B, LOC339059, ZNF43, MYO1A, SLC66A3, DNAH17, TNXB, ROCK1, HLA-DQA1,
IL2RB, ZFPM1, APOBEC3B, SIGMAR1, ARHGDIB, KLHL1, ACSM5, CLCA1, KCNB2, FLJ43681, NICOL1, GABRR3, P4HA1, PAK4, KRTAP5-7, OR4X2, C22orf42, FCER2, TARM1, CYP3A43, ZNF443, CALCA, CHUK, RPL23A, CDC50B,
SLC6A3, RGPD8, SCRG1, DMRTC2, PLN, FBLN5, POMC, MAP3K19, HAR1A, C10orf53, TSPY1, DISC1, LOC646513, PCDHB19P, ACKR5, NKX2-5, LOC340085, ITGAD, SOWAHC, IRX2, CABP5, SPATA32, FRS2, DBX1, OPN4,
HBA1, FGF10, AQP2, GADD45B, NDST4, CXCL1, ZC4H2, TGIF1, PROX2, KRTAP2-1, ANKRD18A, PTGER4, VCY, SIGLEC17P, C1QL1, AVPR2, IRF8, LOC644794, CHMP2B, ZNF56P, RFNG, CBLN2, RGS2, CWC15, TTLL9,
NPB, KRTAP5-1, MGC24103, PLA1A, KRTAP5-10, ASB16, HOXB-AS3, AQP7P1, FCER1G, OR2T6, TMC5, C6orf15, CASP4, CD7, GAL3ST4, ISOC1, ZFP36L1, PRR25, CD33, HMX2, PANX3, CD19, TEAD3, TBXT, SMCO3,
CSF2RA, EN1, CNR2, SLC27A5, RETNLB, ADAMTSL4-AS1, DEFB124, KCNJ5, NPY4R, LILRP2, CBX1, ALG13, MAB21L2, XIRP2, ATP10B, SOX8, B3GAT1-DT, DCDC2B, KRT81, KRTAP10-8, LIME1, TMEM64, NME4, RPL23AP82, SPACA3,
FUT3, TMEM278, PSD4, DEUP1, OR10H5, PSORS1C2, SPRR2E, LCE1E, JUND, NCR2, PLEKHG7, SCTR, CMKLR2, FBXL14, EBI3, CD200, LPAR5, GLTPD2, AK3, GIPR, STON1, RPS29, FLJ44635, HOXB13, CIRBP-AS1,
F2RL1, HAPLN3, SMIM11, SMAD9, EBPL, ULBP1, FNDC9, TBATA, GPR152, LRCH4, LHX3, CLDN7, MASP1, ZBTB7C-AS2, GML, PRTG, THBS1, CYTL1, HOXA11, KRABD5, PEX10, FXYD3, SYT6, GABRE, SMAD5-AS1,
IKBIP, KLK9, ADARB2-AS1, MAFG-AS1, PRM2, LAIR2, RPS27L, S100B, MDFI, TNNI1, SERPINA3, SLC26A11, PTGES3, C11orf42, DBI, LOC401242, SUPT3H, AMIGO2, MAGEB16, LHB, HS3ST3A1, ARHGAP45, NEUROG1, GHRHR, KRT38

Low expression (716):
CWC25 AGFG2 PARS2 ECT2 APEX1 PLEKHJ1 GOLGA5 CXXC1 ZNF526 SLC9A8 EIF2S1 PRDM10 REEP2 ALKBH4 ERGIC1 TMEM250 RFWD3 FHIP2A POLH LRRC66 EXOC4 MPHOSPH9 GOLGB1 PCDHAC1 NCLN
LRRC20 DLST POLR3A TOP3B GEMIN8P4 CCDC146 ARFGAP1 BIN3 MYH10 C6orf120 OTUD3 MRM3 TUBB1 DHX37 BORCS6 GYS1 PCDHA11 FAM86C2P BPNT1 LOC100133131 YARS2 FASTKD2 ZKSCAN5 RAB40C MACO1
ENTPD4 LARS2 SPRED2 SACK1D ABCB9 FAM219B VGLL4 FBXO38 IPO9 STAG3L4 SPATS1 MARCHF5 GALNS TBL2 POU6F1 RGP1 LMOD3 CLOCK LEKR1 COQ8A DNAJC30 RNF25 WIPF3 LONP2 HMGXB3
ZFYVE28 SLC35E1 ECSIT ZNF770 MAP3K14 UBN1 PREP UBALD1 NUP214 BDH1 PCDHB2 GGCX GTF3A XPO5 LSM14B TTLL13 BRD4 TAPBP ZNF605 OXNAD1 COASY ZGPAT COA8 SPATA7 SREK1IP1
ZNF628 RBM4 MCPH1 CEP126 ERAL1 LOC645937 MAP2K5 TMT1B MCM4 LINS1 BZW2 BFAR ZNF134 FAM86DP LOC253842 OSBP2 ZBTB45 RECK USP44 SIRT7 ATP2B3 DPH2 SLC17A5 UBE2D1 GPR21
ARHGAP44 LYSMD4 VPS39 ASXL2 AMBRA1 ZSWIM3 RAD9A TBC1D8 POMT1 ST3GAL1 UCK2 SRR TIMM44 GABRA6 RNPEP PIGO PSMG3-AS1 CAPN15 NCOA2 SPATS2 RUVBL2 GAK ACTR5 CRSP8P LOC400684
GGT7 SCYL1 NFATC2IP PCCA ATG13 EXTL3 COQ9 MFHAS1 RBM41 RNF115 ME3 EMC8 MAMDC4 ADTRP AMMECR1L DYRK1B CHCHD3 TRMT2A ARSK IDH3G SLX9P1 MRPS7 TPR TMX3 MLX
DNASE1L1 RARS2 C3orf62 ZDHHC18 CST2 GLYR1 FAM209B ZNF282 USF3 FETUB SARS2 PHB2 CDCA8 LRRC57 LARP4B BMS1P20 XRCC6P5 TMEM81 FERRY3 MPDU1 PC PSMD3 ZNF440 ANXA11 PPP5C
EID3 WIZ MSRB1 MBLAC1 SLX9 KRTAP26-1 ZNF749 ACTR8 C8orf76 CNOT3 DAZAP1 CTSA DCAF15 B3GALNT2 EPHA7 AIRIM NR3C2 MRPL4 UBE2K MTRF1 SLC33A2 THAP12 FH FAM50A DHX33
NFKBIL1 CFAP96 LINC01128 NOC2L VPS25 ALPI ASB6 ODF2 ETFDH HTT PRAG1 LOC728637 THOP1 RETREG2 RAB35 MTFMT GOLGA2P7 ANKLE2 STX10 TLE5 ZNF7 GNB1L VRK1 TOX4 RGS12
ZNF513 SIPA1L3 FASTK MOSPD1 SCN10A TOP3A WDR26 UBE2W MORC2 EXT2 VPS37B SUPV3L1 NOL10 NCOR2 CRELD1 PHRF1 PRKDC CCDC51 NUP155 RPUSD4 CLPTM1 FLCN SUPT6H FAAP100 STIM2
COQ7 PREB FASTKD3 P2RY11 BLTP2 U2AF1L4 ZNF71 TRAPPC12 PPP3CC TSR3 POP1 BRSK1 DNAJC25 FAM209A STK35 RAB43 ASPHD1 GBF1 URGCP KITLG ATP13A1 DNPEP RPP14 SLC36A1 NUDT22
MAPK7 NELFCD TMEM11 KLHL36 MTDH TMPRSS5 DNAJA3 RMND1 ZNF419 THAP3 ULK3 TRIML2 CHPF PCNX2 ATG7 VCPKMT MMS19 ZNF777 TRMT13 TADA2B FAM193A ABHD10 HSCB ENO2 RINT1
CEP250 CCND3 PDSS1 FUZ DIRAS1 VPS4A DCAF11 ACSL6 LRRC4 OSER1 PGLYRP2 IFT38 DBT PARD6B LAMTOR3 COA1 RPS6KA3 TWF2 PTPN1 NDUFA10 TIFA NDRG4 FBXO48 ATG4B DHX32
HCCS SYT3 PSG3 CUL4A ANXA7 CREBZF NT5C3B RRN3P3 C3orf18 ZNF212 ANKRD34A TPI1 CCDC138 DTWD2 PTPN9 ASPSCR1 OBSCN-AS1 GPC1 SRRT METTL6 TUFM SLC35F6 NDUFA9 PLEKHM2 DPP8
CCNJ SYT12 TAB3 GPR174 ATR PIGL BNIP1 ABCC5 SLC41A1 MRPL12 MORC2-AS1 SLC45A1 OIP5-AS1 EPHA4 LINC02210 AIFM1 INTS10 MRPL39 RIMS1 TOMM40 CCDC117 VPS26C OSGIN2 RTN2 PRMT8
RIMS4 ELP3 MRPL16 DNAAF10 DCAF8 RELL2 DYNC1H1 DCPS LOC100289230 CRYGS CKB PDE4DIP SEC24A CYFIP2 EDC3 C19orf53 PDK2 SFMBT1 PPM1H TRAF7 MIEF1 WDCP CTIF AACS SLC10A5
ATXN7L1 KRT16P2 RMDN2 LYPLA1 RPUSD3 SYT7 ATP5MC3 PDP2 ACO2 C11orf68 KATNBL1 AP2A1 MTG2 EP300 CHIT1 CNEP1R1 SF3A3 WARS2 FAM78B KCNQ2 DEF8 SLC2A8 FASTKD1 PPP1R37 CENPF
THAP4 MSH3 HMGA1 DGLUCY TMEM120B IQSEC3 GALNT17 KDM4D VPS26B SSR2 PPIH SMU1 WDR45 FARP2 RNF214 ZC3H8 USP39 MEAK7 AKT2 HERC1 LPCAT4 ESS2 POLRMT PPP1CA C2CD3
RAPGEF1 MED20 DDX28 SLC2A12 MADD POLR1C SPOP ZNF629 MROH1 DIDO1 REPS1 OAZ1 SMG7 PLAGL2 NLRX1 KRTDAP TEFM ACSF3 RBBP6 IGLL3P UBA1 STUB1 GBA2 SIRT5 CEP43
ZNF497 CHAF1A STK11 NELFB SEMA6B MAP1A NT5M ZNF839 CNNM1 SLC68A1 INPP5J COIL FAM20C SBNO1 PGAM5 FBXW2 TSTD2 ZNF143 TMEM161A CPLX1 ZNF410 ENTR1 KLC4 SRFBP1 MIX23
CSNK1G2 MVD AUNIP CEP83 RMP64 GON4L CLP1 METTL2B AREL1 MRPS18A ALDH8A1 DCLRE1A ZNF318 SH3BP5L ADCK5 WDHD1 MCRS1 GCC1 WDR4 RPAP1 COG7 SGSM3 SCAP CLK4 ZNF17
FDXR CIDECP1 SLC25A32 MYO18A UNK RETREG3 TMEM143 HERC2 SKIC2 DHX30 MKNK1 PRRT3 DAG1 ABCB10 LTO1 EXOG CKAP5 HDGFL2 AP1AR RSPH3 MFN2 RAB11FIP5 MRGBP IER3IP1 KDM4B
ETV4 BAHD1 PPRC1 DGCR5 ZNF682 COX10 ANKRD16 TAMM41 SPTBN4 CENPBD2P METTL9 PAK1 CLK2 BCAS3 PCDHB9 ZNRF3 LONRF1 THOC7 ABHD8 ATP5MC2 SATB2-AS1 ABCD2 GFM2 TBPL1 CBLL1
MDC1 MAPKAPK5 CUL9 MED1 GNL3L E4F1 SLC33A1 MED9 FOXD4L3 PHKG2 POLN ATP8B2 ATP9B SLC29A1 CAPRIN2 MCM3AP RGS7BP IMPDH1 TMEM203 AKAP10 SND1 DBF4 MED13L WDR77 CATSPER2P1
EGLN2 ARFGEF1 IGSF9B GOT1L1 TRAPPC11 GSK3A TIRAP PTPN3 NEU3 NFYC KIAA0408 LOC646903 DYNC1LI1 PITPNM2 NEURL2 FURIN ZNF598 TMEM177 LINC01551 OGFOD3 MAPK8IP3 TNPO2 NR2F2-AS1 SLC25A19 CPAP
CHRNA10 SLC35H1 IARS1 NAA20 LINC01560 B3GALT4 NF2 ARHGEF3 KIF15 RNF123 FADD SRPK1 USP8 GTF3C5 NELFA RBM10 ANPEP KRABD3 AP4B1 GET3 RAD54B RLF ATP6AP1L SLC66A2 EDEM1
TRMU RC3H2 B4GALNT1 KIN RBM48 WDR70 KBTBD7 PEX13 STMND1 KLHDC3 DRC4 SIRT4 SLC25A11 CLN6 FBF1 ELAVL3 UBXN6 CIDEC ZSWIM1 NCDN DEDD SCAMP5 ZNF77 CFHR4 RBSN
HCN1 WDR46 PAXIP1 PLS1 ATP6V1G2 PGBD5 SNHG28 CCDC22 KIAA1191 BCL9L SSH1 ZNF235 LRFN3 TP53I3 ZFYVE1 ZNF444
